Organism: Mus musculus
Source: miEAA, GO Annotations indirect mature

microRNAs (1):
mmu-miR-124-3p

microRNA set: response to vitamin (GO:0033273)
